# SC-8002 (ESR1)

Organism: Homo sapiens
Source: Harmonizome dataset NURSA Protein Complexes
Set type: protein complex
Association: protein-protein complex associations by identification of protein in complex recovered using IP-MS
Measurement: protein complex by immuno-precipitation followed by mass spectrometry

Genes (327):
PTBP1, DDX50, HSPA1L, MYL6, RPS23, ARID3A, SEPTIN11, HNRNPH3, ILF2, PCMTD2, MAGED2, RAVER1, ACTA2, SLC25A13, SFPQ, RPS11, CANX, RBM47, ARID1B, SF3B1, HUWE1, VPS37C, DSG1, TPM1, UBA1,
BCL7B, TUBB4B, RPL29, SMARCB1, SEPTIN7, HNRNPU, TOP2A, MSI2, ACTG1, TUFM, TUBB, MKI67, RPS19, HNRNPH2, SMARCA4, LUC7L, MYH10, EIF4G1, DHX9, NOP58, GATAD2B, HNRNPA3, HNRNPAB, RPL4, ZNRD2,
RPSA, ZNF185, RPL7A, LAS1L, DPF2, RANGAP1, ACTL6A, TOP2B, HNRNPC, MYL12A, ATXN2L, HSPA8, GTF2I, RPL27, TMPO, IQGAP1, ILF3, TOP1, HNRNPD, USP11, ISG15, RPL18, TRIM28, H1-5, IGF2BP1,
RPS28, TBL3, SMARCA5, NOP56, CEP170, FASN, CDC5L, EIF3CL, PCMTD1, RBM45, CLTCL1, GSN, SEPTIN9, HSPA1B, DDX21, HSP90AA1, HSPA5, MTA2, ATAD3A, FLNA, HEATR6, NOLC1, PABPC4, RFC3, DAZAP1,
SYNCRIP, U2AF2, HSPH1, DHX15, SMARCC2, STUB1, ANXA1, GAPDH, SUPT5H, DSP, H4C16, RPS6, TARDBP, PRPF8, RAB33B, KIF5B, TUBA3E, DKC1, RPL11, RANBP2, EPRS1, RBM39, DNAJA1, BCL7C, NHP2,
S100A7, DNM2, COPZ1, S100A9, ELAVL1, BAG3, MYO6, XRCC5, DDX5, RPS8, SON, HCFC1, SCAF4, EMD, XRCC6, FLNB, PRPF6, B3GLCT, LYZ, C1QBP, HNRNPA2B1, DDX17, NUP214, CSTA, NCOA3,
PUF60, MARS1, RPS3, PBRM1, RPS16, RPL19, EEF1G, AIFM1, H1-10, HNRNPK, ACTB, PCBP1, CLASP1, SLC25A3, NAT10, PRDX1, DNAH8, DDX3X, DDX60, ACTA1, RPL13, MX2, UBA52, SMARCD2, H2AC25,
MYH11, GCN1, NUFIP2, SS18, NUMA1, RPS27A, HSPD1, RFC2, BAG2, NOP2, FIP1L1, ZFR, SMARCD1, CAD, H4C4, RBM15, FBL, RBMXL1, EEF1A2, ZC3HAV1, ANXA2, IRS4, TUBA1C, H1-3, SEPTIN2,
SLC25A6, MATR3, DYNC1H1, RPL8, ALYREF, EEF1A1, DIDO1, MYH9, SEC16A, RPS18, H2BC10, ACTN3, THRAP3, TUBB2B, ATP1A2, MRPS9, NONO, DCD, SACK1H, SMARCE1, RPL3, DDB1, PARP1, ACTN4, EFTUD2,
ANKRD62, GTF3C1, TUBA1B, ELOB, LMNA, NOM1, RPS14, H2AC8, OAS3, EEF1D, U2AF1, ESR1, HSPB1, NPM1, YBX1, LMNB1, HNRNPA1, EEF1B2P3, CHD4, RPL6, H2AZ2, RPL22, PCBP2, SIRT1, RPL24,
SMARCC1, GREB1, KPNA1, TJP2, RPL12, SPTBN1, PLOD1, HSPA6, HNRNPF, RPS25, RPL21, SPTAN1, SF3B3, RPL31, LMNB2, YWHAZ, WDR36, DDX52, CLTC, LRPPRC, RPL23A, HSPA4, JUP, SEPTIN6, SETD1A,
USP9X, RPS7, PLEKHO2, H1-1, TPR, PCDHB10, CCT2, HNRNPA0, TIMM50, VIM, RBM14, LONP1, RPS13, EIF4A2, HNRNPM, ACTBL2, TUBB3, RPS9, RPLP2, SNRNP200, RPN1, RPLP1, HNRNPR, KPNA2, HRNR,
UBR5, NUCLEOLIN, TCOF1, HDAC1, POLDIP3, GATAD2A, RPLP0, ATP5F1B, TRIP12, HSP90AB1, SMARCA2, HSPA9, SEPTIN8, PLEC, RPL5, H2BC21, SNU13, PRKDC, SMARCD3, RPL7, ACTC1, CCAR2, HSPA4L, KPNB1, ARID1A,
RUVBL2, HSP90B1
